GO term: inositol-3,4,6-trisphosphate 1-kinase activity
Species: Danio rerio
Database: Gene Ontology annotations
Description: Catalysis of the reaction: 1D-myo-inositol 3,4,6-trisphosphate + ATP = 1D-myo-inositol 1,3,4,6-tetrakisphosphate + ADP + H+.
Identifier: GO:0052835
Synonyms: inositol 3,4,6-trisphosphate 1-kinase activity
Parent terms: is a inositol trisphosphate kinase activity
Aspect: molecular function
Evidence codes: IEA electronic annotation; ISS sequence or structural similarity

Genes annotated directly (1):
- itpk1a (inositol-tetrakisphosphate 1-kinase a): enables, ISS; IEA
